Organism: Mus musculus
Source: Enrichr library MGI Mammalian Phenotype Level 4 2024
Set type: genes associated with a phenotype
Resource: http://www.informatics.jax.org/

Genes (19):
Afap1 B4galt1 BIRC8 Btn1a1 Csn1s1 Csn2 Csn3 Dgat1 Gpat4 Igfbp7 Jchain Lalba Mfge8 Neurl1a Plin2 Slc30a4 Xdh Sprn Thrsp

Gene list: Abnormal Milk Composition MP:0004047
